# Fundus of striatum

Organism: Mus musculus
Source: Enrichr library Allen Brain Atlas
Set type: genes expressed above or below the brain average in a brain structure
Resource: http://www.brain-map.org/

Up-regulated or higher (301):
Trp53inp1 Tmem164 Tnmd Man1a Dph2 Crygc Gbx1 Megf10 Sh3rf2 Mnx1 Bnc1 Adam20 Kprp Strn Kazn Myo1b Kptn Acap3 Ryr1 C18ORF21 Insyn2a Ppp2r5d Cbr3 Pigm Rps6ka5
Fcer2a Apln Pir Gnal Frmd8 Slc17a8 Nr0b1 Clec4g Wdr17 Prkch Pde10a Pbx3 Six3 Meis2 Mchr1 Depdc1b Actl6b Rgs9 Kctd11 C4ORF47 C1qc Kcnj4 INS Birc7 Gprin3
Inf2 Sh2d5 Cldnd2 Pde1c F8 Kdm3a Lep Hexb Zswim6 Bcl11b Caln1 Lingo3 Alk Lpl Gad1 Tnfaip3 Ivns1abp Crtc2 Ino80 SLC22A24 Glb1l3 Scn5a Wdpcp Gad2 Arhgap19
Wfs1 Opn1sw KIAA1211L Kcnk2 Ankrd53 Gadd45b Nup93 Osbpl8 Trim26 Fam171a1 Elmo1 Trim50 Adora2a Sesn3 Garin1b Dlx6 Ptpn1 Phf21a Gpr88 Flrt3 Kcna5 Gpr6 Fga Lratd1 Aars1
Rgl3 Htr5a Fbxo36 Smpd3 Drd5 Klk9 Bcr Acot1 Gdf1 Htr2a Casz1 Slc35d3 Mef2a Cdc37 Tet1 Npy2r Tmtc3 Necab1 Gpr83 Drd1 Slc13a5 Otof Rpl21 Gtf3c5 Slc35f1
Oprd1 Abcd4 Opn1mw Kcnj2 Fam110b C17ORF59 Alx3 Slc18a3 Mrtfb Irf5 Fat3 Tmem120b Cpne5 Akap1 Ttll9 Pabpn1l Cdk19 Traip Aurkb Surf6 Bcl2l2 Mgst2 Lrrc8e Cdo1 Drd2
Sertad4 B3gnt2 Gjd4 Sycp3 Acer3 Serinc4 Stk26 Chrm4 Glp2r Prkar2b Tnfrsf8 Oprk1 Adamts15 Tac1 Rgs20 Gabrd Kcnip2 Eps8l1 Gcnt2 Ppp2r2a Tesc Foxb1 Pde7b Tppp2 Il17a
Lhx6 Ntrk1 Sit1 Lmo7 Mrps12 Lypd1 Npepl1 Speg Ppwd1 Tcp11x2 C10ORF54 Cdc42ep3 Tacr3 Gsg1l Gcm2 Apol6 Tut4 Npffr2 Ppp1r1b Cog8 Sema5b Piwil1 Cul2 Sowaha Pard3
Rgs2 Tbc1d8 Cacna2d4 Tubgcp4 C10ORF90 Kcnq5 Itga5 Dynlt5 Pttg1ip Pmepa1 Syt10 Gpr119 Drc11 Slc22a1 Rem2 Htr1b Ifna4 Ebf4 Tacr1 Ppp1ca Ppp1r2 Npas4 Cpa3 Mrgprx2 Tcerg1
Grtp1 Spc24 Adcy5 Rasd2 Clec7a Chmp4c Slc2a9 Ca12 Hoga1 Pdyn Csk Gucy1a1 Lrtm1 Kcna4 Lrrk2 Cdh4 Dgkb Twist1 Serpina9 Hoxb8 Cpsf3 Necab2 Sytl5 Smad4 Gpa33
Nts Chmp1b Lrrtm3 C3ORF38 Mcm4 Gripap1 Mn1 Filip1 Dkk2 Tmem88 Sorbs2 Col6a1 Abca12 Gata3 Dock10 Rasgrp2 Pkib Slc32a1 Umodl1 Efhc2 Selplg Magi3 Ric8b Smagp Epha6
Elmod1 Pde8b Acy1 Sema3f Ror2 Slc2a13 Ptprt Mms22l Tomm70a Tmtc1 Ngfr Penk Cstf3 Ankmy2 ZNF613 Prph Spata6 Prrt4 Erlin1 Dgat2 Myo1g Elfn1 TCTE3 Otud6a Emx1
Il1b

Down-regulated or lower (300):
Cdca4 fh Larp6 ZNF251 Nek8 Pafah1b3 Liph Arid5a Ostf1 Edem1 Veph1 Tspan6 Ovch2 Ghsr Abt1 Tpcn2 Dydc2 Ubash3a Pak4 Crlf2 Aifm3 TNFRSF10A Pkhd1 Upf2 Lsm5
Rbm27 Adat2 Tmem67 CXORF65 Izumo1r Xrra1 Zbtb6 Psmb2 Myb Glis3 Hecw1 Spata25 C22ORF23 Impg1 Entrep1 Tcea3 Cebpg Arfip1 Uap1l1 Ccdc158 Jph2 Ccdc180 Hdac7 Chpt1 Taar2
Kcne5 Klhl34 ZNF286A Pilra Lig3 Ccdc38 Slc2a2 Gpr183 Agmo C15ORF27 Ndufc1 Spata18 C1ORF116 Clybl Fcrla Mfsd12 Mrpl34 Nubp2 Ism1 Cars1 ZNF707 Kcnh8 Tcf19 Cr1l Slc12a7
Ntrk3 Rag2 Tmem43 Hjv Rnf41 LOC100132146 Hspg2 Aqp9 Plg Galnt9 Galm Cd109 Kndc1 Tymp Lrrc63 Frmpd2 Cgnl1 Paqr8 Fgf17 Gpx2 Srl Wfikkn1 ZNF567 Eci1 Ccl17
Fpgs Utp3 Chtf18 Psen2 Fmo4 Creb3l1 Trmt11 Fcho2 Fggy Rhof Cetn3 Slc16a9 Adamts2 Fastkd2 TAS2R60 C16ORF72 Vav1 Asb9 Gfus Myct1 ZNF790 Slc7a13 Twist2 Chfr Thsd4
Or6k2 Scnn1a Nlrp3 Nid1 Prr16 Zbtb40 Cntn6 Or52b2 Fut4 LOC101929327 Psmc2 Nbeal2 Gpr22 Fastkd5 Mast4 Phldb2 Atp7b Septin2 Tceal7 Ptprk Rnf133 Cryba4 Eml3 CYP4F2 Angptl3
Med18 Folr2 Neurl2 Fancc Prkra Cavin2 Ly6g5c Mccc1 Lcn12 Tbc1d8b Stk40 Tmem74 Pcdhb2 Krt81 Sp1 Fgf8 Zcchc2 Fmnl3 Dpyd Ulk1 Wdr77 Sec24a Etfdh Rab39b Mmaa
Pigh Nat8b-ps Marchf1 Tnks2 Tle6 Srprb Syt4 Ppp1r3f Stx3 Pabir2 Tead1 Adcyap1 Sec24b Tst Hepacam2 Sun3 Krt6b Kcnj3 Psma5 Eif3k Psme3 Hemgn Col15a1 Tonsl Laptm4a
Rps6ka6 Hoxb6 Abcc8 Cst8 Rgs9bp Ddx55 Cept1 Naaladl2 Wnt6 Kcp Ltc4s Nrbp1 Vhl Ssna1 Clrn3 Tmed3 Or52j3 Pdpn Snx17 Mtfr1 Cyb5d1 Cd3g Hck Pou2f3 C17ORF74
Nrn1 Ankrd9 Pstk Stat3 Slc25a21 Pax9 Sarm1 Adgrv1 Slc61a1 Scml4 Pcbd2 Clk3 Snrnp35 Rd3 Lctl Zscan30 SLC22A25 LOC100507656 Lztfl1 Gga3 S100a4 Zfand2a Fgf23 Gxylt1 Haus2
Cdan1 Ly75 Pola1 Glrx Wdr25 Lpcat1 Ctif Odad4 Spopl Rraga Prom2 Ephb3 Lmna Alox15 Fam185a Mars2 C21ORF62 Cln3 Osbpl1a Thap7 Foxn4 Tmem181a Rnf144a Or52d1 Pdcl2
Mtm1 Pusl1 Pou2af3 Hoxd4 Pik3ap1 Txnrd3 Srd5a3 Baiap2l2 Kat5 Aard Tgfb3 Ncf4 Etfb Agtrap P3h2 Mynn Ttf2 Zan Smarcd2 Lyrm1 Dennd4b Fam3b Htra2 Pigc Sowahb
